Organism: Xenopus laevis
Source: Alliance of Genome Resources disease annotations
Evidence codes: IEA electronic annotation

Associated genes (2):
- gphn.L (gephyrin L homeolog): implicated via orthology, IEA based on GPHN (Hsa)
- gphn.S (gephyrin S homeolog): implicated via orthology, IEA based on GPHN (Hsa)

Disease: molybdenum cofactor deficiency type C
A molybdenum cofactor deficiency that has material basis in homozygous mutation in the GPHN gene on chromosome 14q23.
Identifier: DOID:0111166
Synonyms: combined deficiency of sulfite oxidase, xanthine dehydrogenase and aldehyde oxidase type C; MOCODC; MOCOD type C; molybdenum cofactor deficiency complementation group C; sulfite oxidase deficiency due to molybdenum cofactor deficiency type C
Parent terms: is a molybdenum cofactor deficiency
